# seminal vesicle epithelium development (GO:0061108)

Organism: Mus musculus
Source: miEAA, GO Annotations indirect mature

microRNAs (2):
mmu-miR-362-5p, mmu-miR-340-5p
